syndromic X-linked intellectual disability 14
Mus musculus, Alliance of Genome Resources disease annotations

A syndromic X-linked intellectual disability characterized by mild to severe intellectual disability, autistic features, slender build, poor musculature, long, thin face, high-arched palate, high nasal bridge, and pectus deformities that has material basis in mutation in the UPF3B gene on chromosome Xq24.

Identifier: DOID:0060821
Synonyms: MRXS14; syndromic X-linked intellectual developmental disorder 14; syndromic X-linked mental retardation 14
Parent terms: is a syndromic X-linked intellectual disability
Evidence codes: IEA electronic annotation

Associated genes (1):
- Upf3b (UPF3 regulator of nonsense transcripts homolog B (yeast)): implicated via orthology, IEA based on UPF3B (Hsa)
